# positive regulation of proteasomal protein catabolic process

Organism: Macaca mulatta
Source: Gene Ontology annotations
Aspect: biological process
Evidence codes: IBA biological aspect of ancestor; IEA electronic annotation

Any process that activates or increases the frequency, rate or extent of proteasomal protein catabolic process.

Genes annotated directly (1):
- ECSCR (endothelial cell surface expressed chemotaxis and apoptosis regulator): involved in, IBA

Genes annotated directly: involved in, IEA (12):
- DAB2IP (DAB2 interacting protein)
- DDRGK1 (DDRGK domain containing 1)
- FBXW7 (F-box and WD repeat domain containing 7)
- MRPS6 (mitochondrial ribosomal protein S6)
- NEURL3 (neuralized E3 ubiquitin protein ligase 3)
- OSBPL7 (oxysterol binding protein like 7)
- PPEF1 (protein phosphatase with EF-hand domain 1)
- PRKN (parkin RBR E3 ubiquitin protein ligase)
- TMTC3 (transmembrane O-mannosyltransferase targeting cadherins 3)
- TREM2 (triggering receptor expressed on myeloid cells 2)
- USP13 (ubiquitin specific peptidase 13)
- USP5 (ubiquitin specific peptidase 5)

Further genes annotated to more specific terms (74):
- A0A5F8ALB9
- AKT1 (AKT serine/threonine kinase 1)
- ATXN3 (ataxin 3)
- AXIN1 (axin 1)
- AXIN2 (axin 2)
- BAG6 (BAG cochaperone 6)
- BCAP31 (B cell receptor associated protein 31)
- CBFA2T3 (CBFA2/RUNX1 partner transcriptional co-repressor 3)
- CCDC6 (coiled-coil domain containing 6)
- CDC20 (cell division cycle 20)
- CDC20B (cell division cycle 20B)
- CLU (clusterin)
- COP1 (COP1 E3 ubiquitin ligase)
- CSNK1A1 (casein kinase 1 alpha 1)
- CSNK1E (casein kinase 1 epsilon)
- DAB2 (DAB adaptor protein 2)
- DDA1 (DET1 and DDB1 associated 1)
- DET1 (DET1 partner of COP1 E3 ubiquitin ligase)
- DVL1 (dishevelled segment polarity protein 1)
- EDEM1 (ER degradation enhancing alpha-mannosidase like protein 1)
- EDEM2 (ER degradation enhancing alpha-mannosidase like protein 2)
- ERF (ETS2 repressor factor)
- FBXW8 (F-box and WD repeat domain containing 8)
- FZR1 (fizzy and cell division cycle 20 related 1)
- GABARAP (GABA type A receptor-associated protein)
- GSK3A (glycogen synthase kinase 3 alpha)
- GSK3B (glycogen synthase kinase 3 beta)
- HAMP (hepcidin antimicrobial peptide)
- HERPUD1 (homocysteine inducible ER protein with ubiquitin like domain 1)
- HSPBP1 (HSPA (Hsp70) binding protein 1)
- LOC720054 (heat shock 70 kDa protein 1A)
- LRRK2 (leucine rich repeat kinase 2)
- MAPK9 (mitogen-activated protein kinase 9)
- MDM2 (MDM2 proto-oncogene)
- MTOR (mechanistic target of rapamycin kinase)
- NKD2 (NKD inhibitor of WNT signaling pathway 2)
- NOP53 (NOP53 ribosome biogenesis factor)
- NUB1 (negative regulator of ubiquitin like proteins 1)
- PABIR2 (PABIR family member 2)
- PABIR3 (PABIR family member 3)
- PAQR3 (progestin and adipoQ receptor family member 3)
- PIAS1 (protein inhibitor of activated STAT 1)
- PLK1 (polo like kinase 1)
- PLK3 (polo like kinase 3)
- PRICKLE1 (prickle planar cell polarity protein 1)
- PSEN1 (presenilin 1)
- PSMD10 (proteasome 26S subunit, non-ATPase 10)
- RACK1 (receptor for activated C kinase 1)
- RAD23A (RAD23 homolog A, nucleotide excision repair protein)
- RBX1 (ring-box 1)
- RCHY1 (ring finger and CHY zinc finger domain containing 1)
- RNF180 (ring finger protein 180)
- RNFT1 (ring finger protein, transmembrane 1)
- RNFT2 (ring finger protein, transmembrane 2)
- SGTA (small glutamine rich tetratricopeptide repeat co-chaperone alpha)
- SH3RF2 (SH3 domain containing ring finger 2)
- SIK2 (salt inducible kinase 2)
- SIRT1 (sirtuin 1)
- SIRT2 (sirtuin 2)
- SIRT6 (sirtuin 6)
- SOCS4 (suppressor of cytokine signaling 4)
- SOCS5 (suppressor of cytokine signaling 5)
- TAF1 (TATA-box binding protein associated factor 1)
- TF (transferrin)
- TMEM259 (transmembrane protein 259)
- TMX1 (thioredoxin related transmembrane protein 1)
- TRIB1 (tribbles pseudokinase 1)
- TRIB2 (tribbles pseudokinase 2)
- TRIB3 (tribbles pseudokinase 3)
- UBQLN1 (ubiquilin 1)
- UBQLN2 (ubiquilin 2)
- VCP (valosin containing protein)
- ZER1 (zyg-11 related cell cycle regulator)
- ZYG11B (zyg-11 family member B, cell cycle regulator)

Identifier: GO:1901800
Synonyms: activation of proteasome-mediated protein catabolic process; activation of proteasome-mediated protein catabolism; positive regulation of proteasome-mediated protein catabolic process; positive regulation of proteasome-mediated protein catabolism; up regulation of proteasomal protein catabolic process; up regulation of proteasome-mediated protein catabolic process
Parent terms: is a positive regulation of protein catabolic process; is a regulation of proteasomal protein catabolic process
Regulates: positively regulates proteasomal protein catabolic process
Child terms with annotated genes: positive regulation of proteasomal ubiquitin-dependent protein catabolic process (62); positive regulation of ERAD pathway (16)
